# protein deubiquitination

Organism: Candidozyma auris
Source: Gene Ontology annotations
Aspect: biological process
Evidence codes: IEA electronic annotation

The removal of one or more ubiquitin groups from a protein.

Genes annotated directly: acts upstream of or within, IEA (8):
- B9J08_002184
- B9J08_003946
- B9J08_003807
- B9J08_004363
- B9J08_003340
- B9J08_000495
- B9J08_005455
- B9J08_003594

Further genes annotated to more specific terms (1):
- B9J08_003800

Identifier: GO:0016579
Synonyms: deubiquitination; protein deubiquitinylation; protein deubiquitylation
Parent terms: is a protein modification by small protein removal
Child terms with annotated genes: protein K11-linked deubiquitination (2); protein K63-linked deubiquitination (1); protein K48-linked deubiquitination (1)
